# exfoliation syndrome

Organism: Mus musculus
Source: Alliance of Genome Resources disease annotations
Evidence codes: IEA electronic annotation; TAS traceable author statement

A phacogenic glaucoma that is characterized by open-angle glaucoma related to deposition of extracellular fibrillar material in anterior segment structures, which blocks aqueous fluid outflow, raises intraocular pressure, and leads to eventual optic nerve atrophy and visual field loss. Exfoliation syndrome has symptom progressive decreased vision, especially peripheral vision. Exfoliation syndrome is caused by age-related deposition of fibrillar material in anterior segment structures.

Associated genes (21):
- Acvr1 (activin A receptor, type 1): implicated via orthology, IEA based on ACVR1 (Hsa)
- Apoe (apolipoprotein E): implicated via orthology, IEA based on APOE (Hsa)
- Cav1 (caveolin 1, caveolae protein): implicated via orthology, IEA based on CAV1 (Hsa)
- Clu (clusterin): implicated via orthology, IEA based on CLU (Hsa)
- Edn1 (endothelin 1): marker via orthology, IEA based on EDN1 (Hsa)
- Eln (elastin): marker via orthology, IEA based on ELN (Hsa)
- Gstm1 (glutathione S-transferase, mu 1): implicated via orthology, IEA based on GSTM1 (Hsa)
- Gstm2 (glutathione S-transferase, mu 2): implicated via orthology, IEA based on GSTM1 (Hsa)
- Gstm3 (glutathione S-transferase, mu 3): implicated via orthology, IEA based on GSTM1 (Hsa)
- Gstm6 (glutathione S-transferase, mu 6): implicated via orthology, IEA based on GSTM1 (Hsa)
- Gstt1 (glutathione S-transferase, theta 1): marker via orthology, IEA based on GSTT1 (Hsa) | implicated via orthology, IEA based on GSTT1 (Hsa)
- Loxl1 (lysyl oxidase-like 1): implicated, TAS (Loxl1<tm1Tili>) PMID:24425853 | implicated via orthology, IEA based on LOXL1 (Hsa)
- Lyst (lysosomal trafficking regulator): implicated, TAS (Lyst<bg-J>) PMID:19029039
- Mmp1a (matrix metallopeptidase 1a (interstitial collagenase)): implicated via orthology, IEA based on MMP1 (Hsa)
- Mmp1b (matrix metallopeptidase 1b (interstitial collagenase)): implicated via orthology, IEA based on MMP1 (Hsa)
- Mmp9 (matrix metallopeptidase 9): implicated via orthology, IEA based on MMP9 (Hsa)
- Optn (optineurin): implicated via orthology, IEA based on OPTN (Hsa)
- Pon1 (paraoxonase 1): marker via orthology, IEA based on PON1 (Hsa)
- Sod2 (superoxide dismutase 2, mitochondrial): marker via orthology, IEA based on SOD2 (Hsa)
- Stra6 (stimulated by retinoic acid gene 6): marker via orthology, IEA based on STRA6 (Hsa)
- Tlr4 (toll-like receptor 4): implicated via orthology, IEA based on TLR4 (Hsa)

Identifier: DOID:13641
Synonyms: exfoliation glaucoma; exfoliation syndromes; Exfoliative Syndrome; exfoliative syndromes; Glaucoma Capsulare; LOXL1-RELATED CONDITION
Parent terms: is a phacogenic glaucoma; is a syndrome; is a iris disease
